functional abnormality of the middle ear
Homo sapiens, Harmonizome dataset HPO Gene-Disease Associations

An abnormality of the function of the middle ear. (Human Phenotype Ontology, HP_0011452)

Link: http://compbio.charite.de/hpoweb/showterm?id=HP:0011452
Set type: phenotype
Association: gene-phenotype associations by mapping disease genes to disease phenotypes
Measurement: association by data aggregation

Genes (158):
EFTUD2 IDH3B MAK HDAC8 SLITRK6 FSCN2 ACVR1 PRPF4 MASP1 FLII FLNA POR MERTK TUB CNGA1 EXT1 KCNAB2 KIZ FBN1 PDE6G RLBP1 EYA1 RAI1 BEST1 EYS
CERKL GABRD PGM3 PDE6B ANKH KLHL7 ZBTB20 CA4 OTOF COL11A2 LRAT GSC ARL6 NR2E3 PAX1 ZNF469 RGR IMPG2 PORCN NRL B3GLCT FGFR2 TWIST1 GDF6 IMPDH1
CRX SF3B4 PRDM5 POLR1C ALX3 RECQL4 FGF9 TULP1 TP63 CHD7 PRPF3 SDHD SQSTM1 NOTCH2 PRRX1 CCBE1 SKI SAG OFD1 COL2A1 TRPS1 SIX1 SRCAP NIPBL CNGB1
CLRN1 PROM1 SEMA4A SPATA7 PTCH1 IGBP1 FAM20C ZNF513 FLNB PCARE PDE6A USH2A SMC1A FGF10 NFIX SALL4 POLR1D TCTN3 RAD21 KMT2D PRDM16 FAM161A AMER1 NEK2 PRPH2
DHDDS GATA1 PIGL ERF TFAP2A DNAI1 PRPF6 DCHS1 SC5D CRB1 CDHR1 TTC8 GUCA1B RPE65 DHODH NSD1 FAT4 DIAPH3 CFAP418 HDAC4 SNRNP200 TOPORS TCOF1 HOXA2 RAB23
ABCA4 PTPN22 GRIP1 RHO KDM6A NOG FGFR3 SEMA3E POU3F4 SOST SLC7A14 ARL2BP FRAS1 ROM1 RPGR PRPF8 CHRNG MEOX1 SMC3 TBX22 RP2 RBP3 EDN1 TNFRSF11A FREM2
RP1 PRPF31 LRP5 RP9 GDF5 PRCD RDH12 GJA1
